reorganization of cellular membranes to establish viral sites of replication
Macaca mulatta, Gene Ontology annotations

A process in intracellular membranes are reorganized by viral proteins that perturb membrane integrity and can cause an extensive rearrangement of cellular membranes, forming membranous webs, which are thought to be the site of replication or certain viruses, for example the HPV virus.

Identifier: GO:0140754
Parent terms: is a symbiont-mediated perturbation of host membrane
Aspect: biological process
Evidence codes: IEA electronic annotation

Genes annotated directly (1):
- PI4KA (phosphatidylinositol 4-kinase alpha): involved in, IEA
